Organism: Sus scrofa
Source: Gene Ontology annotations
Aspect: biological process
Evidence codes: IEA electronic annotation

Genes annotated directly: involved in, IEA (11):
- C3AR1 (complement C3a receptor 1)
- C5AR1 (complement C5a receptor 1)
- CCL19 (C-C motif chemokine ligand 19)
- CD74 (CD74 molecule)
- FGD4 (FYVE, RhoGEF and PH domain containing 4)
- IL23A (interleukin 23 subunit alpha)
- MCU (mitochondrial calcium uniporter)
- MDK (midkine)
- MOSPD2 (motile sperm domain containing 2)
- PERP (p53 apoptosis effector related to PMP22)
- XCL1 (chemokine (C motif) ligand 1)

GO term: positive regulation of neutrophil chemotaxis
Any process that increases the frequency, rate, or extent of neutrophil chemotaxis. Neutrophil chemotaxis is the directed movement of a neutrophil cell, the most numerous polymorphonuclear leukocyte found in the blood, in response to an external stimulus, usually an infection or wounding.
Identifier: GO:0090023
Parent terms: is a positive regulation of granulocyte chemotaxis; is a regulation of neutrophil chemotaxis; is a positive regulation of neutrophil migration
Regulates: positively regulates neutrophil chemotaxis
